metaphase/anaphase transition of meiotic cell cycle
Caenorhabditis elegans, Gene Ontology annotations

The cell cycle process in which a cell progresses from metaphase to anaphase as part of meiosis.

Identifier: GO:0044785
Synonyms: meiotic metaphase/anaphase transition
Parent terms: is a meiotic cell cycle phase transition; is a metaphase/anaphase transition of cell cycle
Child terms with annotated genes: metaphase/anaphase transition of meiosis I (2)
Aspect: biological process
Evidence codes: IMP mutant phenotype

Genes annotated directly (1):
- apc-1 (Anaphase-promoting complex subunit 1): involved in, IMP PMID:11134076

Further genes annotated to more specific terms (2):
emb-30 fzy-1
